embryonic digestive tract development
Danio rerio, ZFIN single-gene phenotypes, by affected structure or process

The process whose specific outcome is the progression of the gut over time, from its formation to the mature structure during embryonic development. The gut is the region of the digestive tract extending from the beginning of the intestines to the anus.

Identifier: GO:0048566
Parent terms: is a digestive tract development; is a embryonic organ development
Child terms with annotated genes: embryonic digestive tract morphogenesis (3)
Aspect: biological process

Genes whose perturbation gives this phenotype (2):
- efnb1 (ephrin B1): (decreased process quality) zf106Tg + MO2-efnb1 + MO3-efnb1 ZDB-PUB-161110-11; (decreased process quality) WT + MO2-efnb1 + MO3-efnb1 ZDB-PUB-161110-11
- ephb3b (eph receptor B3b): (decreased process quality) WT + MO1-ephb3b + MO2-ephb3b ZDB-PUB-161110-11; (decreased process quality) zf106Tg + MO1-ephb3b + MO2-ephb3b ZDB-PUB-161110-11

Further genes annotated to more specific terms (3):
celf1, ezh2, gpr161b
